Organism: Homo sapiens
Source: miEAA, NPInter mature

microRNAs (1):
hsa-miR-106a-3p

microRNA set: ZNF761
